Organism: Candidozyma auris
Source: Gene Ontology annotations
Aspect: biological process
Evidence codes: IEA electronic annotation

Genes annotated directly (1):
- B9J08_004581: acts upstream of or within, IEA

GO term: positive regulation of vacuole fusion, non-autophagic
Any process that increases the frequency, rate or extent of the fusion of two vacuole membranes to form a single vacuole.
Identifier: GO:0061191
Parent terms: is a regulation of vacuole fusion, non-autophagic; is a positive regulation of vacuole organization
Regulates: positively regulates vacuole fusion, non-autophagic
